# allantoate transport

Organism: Saccharomyces cerevisiae S288C
Source: Gene Ontology annotations
Aspect: biological process
Evidence codes: IBA biological aspect of ancestor; IEA electronic annotation; IMP mutant phenotype

The directed movement of allantoate into, out of or within a cell, or between cells, by means of some agent such as a transporter or pore.

Genes annotated directly (2):
- DAL5 (allantoate permease): involved in, IMP PMID:3275614; IBA
- SEO1 (putative permease SEO1): involved in, IEA

Identifier: GO:0015719
Parent terms: is a monocarboxylic acid transport; is a nitrogen compound transport
